# cerebral lobe

Organism: Homo sapiens
Source: Harmonizome dataset TISSUES Text-mining Tissue Protein Expression Evidence Scores
Set type: tissue
Association: protein-tissue associations from automated text-mining of biomedical literature
Measurement: association by text-mining

The well defined areas of the cerebral cortex, demarcated by fissures, sulci, and arbitrary lines, including the frontal, temporal, parietal, and occipital lobes. (BRENDA Tissue and Enzyme Source Ontology, BTO_0000445)

Genes (1644):
BDNF, FOS, PVALB, HTR1A, CHAT, GRIN2B, CA4, GRIA1, ACHE, CALB1, DCX, NGF, CRH, CREB1, SYP, GRIN2A, CALB2, RBFOX3, NPY, TH, GAD2, CNR1, GFAP, SLC6A4, GRM5,
NR3C1, SST, APP, MAPT, CHRNA4, MAP2, APOE, CORT, GAD1, GRM1, CASP3, SYN1, NPS, PSEN1, CA1, RELN, PDYN, GRM2, CCK, TAC1, GABBR1, CAMK2G, GRIA2, COMT, POMC,
DRD2, MEA1, SOD2, CALM2, CALM1, CALM3, NES, SLC17A7, SLC1A2, OPRM1, NR3C2, CRHR1, NTF3, DLG4, BCHE, NTS, CA13, SMUG1, GAL, EIF4G2, AKT1, ADORA1, GAP43, ARC, SLC6A1,
NGFR, CDK5, PENK, GRIK1, JUN, HOMER1, ADCY2, GPHN, MAOA, BACE1, IL1B, BAX, ESR1, TPH1, GRIA4, NRGN, AIF1, MGAM, SLC32A1, FGF2, GPX4, SLC17A6, DNTT, GPX1, MARCHF7,
HTR3A, GPX5, MAOB, SLC1A3, PRNP, HSPA4, FMR1, ENO2, NRG1, DISC1, MECP2, TAP1, HCN1, TRH, SDF4, PHF1, MAP4, KARS1, GLUL, NCAM1, NTF4, SYT1, EGR1, DBH, GDF5,
GSK3B, CAT, INS, FOSB, GJD2, HCRT, PPP1R9B, PICK1, GDNF, GRM7, GRIA3, DBN1, SLC18A3, SLC6A2, DRD4, GRN, MTOR, PNOC, DNAH8, PTGS2, TACR1, ESR2, NDUFB11, HTR2C, TBR1,
IGF1, GRIN2C, SCN8A, CA3, S100B, CAMK2A, OXTR, FAAH, GNRH1, NLGN1, MAP1B, TARDBP, CA14, DECR1, ADCYAP1, AVP, NSF, MBP, HNMT, EIF2AK3, C9orf72, NEUROD1, KCNQ2, MFGE8, TPH2,
GRM4, DPYSL2, LGI1, RICTOR, GRIN2D, PAX6, RTN4, HPCA, BSN, KCNC1, TNF, DTNBP1, CA12, DNM2, SRC, SCN1A, AR, VIP, KCNA1, SYN3, ERBB4, ABAT, LEP, DAD1, GLB1,
RAB3A, MAPK3, MARCKS, SLC1A1, TSPO, SYN2, EMX1, SLC17A8, SLC18A2, SEMA3A, FYN, SNAP25, GALR2, H3-7, CRHR2, H3-3B, H3-3A, OLIG2, IDE, GSR, PYY, NEFH, DLG3, ICAM5, AQP4,
CAMK2B, MAPK8, SV2A, HTT, SCN3A, OXT, MME, RGS4, IL6, TNR, OPRL1, PPP1R1B, HMOX1, RAC1, ASCL1, PTPA, RAC3, STX1A, BCL2L1, DLG1, SHANK3, SHANK1, DRD1, PSEN2, HCN2,
GRIP1, TP53, PDE4A, EPHB3, KCNA2, GRM3, GALR1, ADA, GRIN1, GLS2, NPAS4, PLAT, DDC, GLS, NLGN2, CNTF, ASIC1, CDC42, CAMK4, HDAC9, ANK3, EPHA4, ACTG1, ACTB, CALCA,
SLC30A3, NRCAM, TECTA, CAST, UCN, ADRA2A, BCL2, CPLX2, COX5A, PEBP1, ACE, RPIA, CCKBR, SNAP23, SRR, DNM1, STMN2, ALB, PNMT, GRM8, FGFR1, KCNA4, LEPR, CNOT2, RTN4R,
MAP3K11, NOS3, KCNMA1, PREP, CDH2, MAPK14, VAMP2, FKBP5, NOTCH1, TRPV1, AIFM1, HOMER2, SYT4, KCNQ3, VLDLR, UBE3A, GJA1, SNCA, P2RX7, CHRNA7, PRL, ADORA2A, NCAN, NEUROD2, SHH,
FUS, CPLX1, SERPINA6, GAPDH, CHRM1, GHRL, GRIK4, FEZF2, VGF, ITPR1, PSENEN, NTRK2, PLA2G1B, CARTPT, CLU, NT5E, TUBA1A, DRD3, PTPRZ1, NGB, NTN1, TCEA1, YWHAQ, PAFAH1B1, PTK7,
RBM10, RASGRF1, NEFM, SEMA6C, PLCB1, RNASEH2A, KCNC2, WWC1, NEFL, CHRM2, FGF1, LSAMP, AHSG, MMP9, SNCB, PARP1, PER2, ANOS1, HSD11B2, DLX1, INSR, CASP9, SEMA3F, CTSB, HSPA8,
SACS, PANX1, ADAMTS2, EGR3, TRPC5, GRIK2, GUCY2C, NPR1, EFNA5, RYR1, SULT2A1, CTBS, GRP, ADAM10, HSPA1A, NOL3, PCNA, NRN1, ODC1, TJP1, CACNA1C, SLC6A3, LRP8, EMX2, KCNJ10,
DMD, EPHA5, PTEN, SYNPO, DNMT1, CNTN2, ALDH5A1, DSCAM, CTSD, SNAP91, GNAQ, DSE, INA, APOD, SIRT1, GSX2, BCAN, NLGN3, SCG2, STAU1, NPSR1, CSN1S1, EDA, CSTB, CA2,
CASP8, CBS, CRMP1, CAMKK2, PTPRD, GSTA4, IL1A, LRRK2, DHX9, HRH3, KIDINS220, XPNPEP1, UNC13A, GSTA3, ITPR3, NEUROG2, GSTA2, CARD17P, IL1R1, EPHB2, PROKR2, CNP, GABRA1, GSTA1, KCNC4,
VAPA, HTR2A, SATB2, TNC, GPR162, RPS6KB1, NFKBIZ, ADNP, FTH1, FABP7, DDIT3, FABP3, LHX6, CHRNB2, UCN3, MGLL, HCRTR1, NCS1, ZNF804A, GYPE, GRIN3A, OPA1, GNA15, AGER, SHANK2,
RCVRN, IL1RN, ELANE, GNA11, RLN3, EFNB3, OPHN1, STAT3, CNTNAP2, PTPN12, CD68, SCN2A, AADAT, DES, KCNN3, TACR3, MRAP, SCGN, NRXN1, SNAPIN, PTN, LRPAP1, LDLR, PROX1, STX1B,
SSTR2, FTL, ST8SIA4, NPFF, KCNK9, IMPA1, HDAC2, APLP2, ISL1, CCKAR, NPBWR1, BCS1L, KMO, DPYSL3, AMPH, APLP1, PTPN11, GPER1, HRH1, NPY2R, SERPINE2, MC4R, GCG, APBB1, SP6,
NSG1, EFNA3, SOX2, OPN4, PDE4D, RIMS1, HDC, PSD, RACK1, ARHGEF9, SUCLG2, HTR5A, LIMK1, ADCY8, RGS7, ADRA2C, NPAS3, ADRA1D, GALR3, NPTX2, PRKN, AGPS, CDH8, DBI, CREBBP,
CHGB, SGK1, ITGAM, TGFB1, CPEB1, SV2B, CHMP2B, SYNGAP1, NRP2, OPRK1, TMEM106B, LHX2, CALY, SLC8A1, SP8, DLX5, NELL2, CTSS, SYNPR, AVPR1A, CTNND2, L1CAM, THY1, LPP, NF1,
SSTR1, CNIH2, PDE10A, CLOCK, CPE, FOXP2, DPYSL4, CPEB3, APEH, ALPP, ENO1, SLC16A7, FN1, UNC13B, TSC2, GABRA4, PCDH11X, GPM6A, MAPK1, HSP90AA1, NAA10, DAOA, TOMM40, LRRTM2, REST,
PPP3CA, LRRC7, PDE4B, ALPL, PPARG, KCNAB1, KIF17, CRYAB, IGF1R, RGS2, VSNL1, ALPG, SPTBN4, NOS1, CS, CCL2, RXFP3, IRF6, STXBP1, CX3CR1, TMEM11, INCA1, EPHA7, HK1, EGR4,
PCLO, PORCN, CREM, MAS1, KCNJ4, SLC25A3, AVPR1B, SORL1, DNM1L, SOCS2, PPP3CC, ATF4, SLC1A6, DCC, DAO, ZHX2, SRPX2, HIP1, PRSS3, SLC4A10, BCL11B, PACSIN1, PROK2, CHST3, DYRK1A,
GABRB2, RB1, WFS1, BECN1, PPY, GHSR, NEXN, PGLYRP3, NPY5R, GABRD, CHRFAM7A, NTSR1, SLC8A2, TARP, GABRA2, CNTN6, KLK15, GABRA5, GLUD1, KCNA6, LHB, ADK, UCN2, CHGA, PTCH1,
SLC11A2, CABIN1, NDEL1, NEUROD4, SLC7A11, PNMA2, CACNA1B, PRKAR2B, KCNJ11, SYT2, MAP6, CTTN, NOTCH4, MAPK10, HTR4, MDH1, PTK2B, IGKV1-17, HES5, ITGA2, TF, FOXG1, RD3, CASK, HTR1F,
GJB6, PHLPP1, IGF2, SSTR4, ST8SIA2, NECTIN1, HSPA5, DTNA, CXCL12, CC2D1A, NLE1, SMPD1, WNT3A, NRP1, PLK2, AACS, OMG, SP4, LHX5, GJC1, PCDH11Y, TRIM37, NPPA, NKX2-1, TLR4,
TMOD2, PER1, KALRN, MAP1A, IARS1, CAMK1, EFNA2, OTX1, RPS6KA1, NR2E1, PAK3, RHO, KCNJ12, PICALM, CYP19A1, PPP1CA, NOTCH3, MDH2, ACD, UBC, ADRA1A, EIF4E, FEV, POU4F1, RGS14,
SLC17A5, NPW, PDE5A, HCN4, DNAAF4, TRPC4, TFRC, SSTR3, DNMT3B, ABCB1, TAGLN3, EHMT1, SLC30A1, UBB, NR4A2, VEGFA, DAG1, RPS6KA5, KIAA0319, CACNA1A, CYP46A1, DCDC2, ACTN2, SPTAN1, EN1,
P2RX2, MAG, ARRB1, NPTX1, NDUFV2, SORCS2, AP1G1, SNED1, PTPN3, OGG1, LRRTM1, PCDH17, NEUROD6, IDO1, SNCG, HSD11B1, KCNB2, PTGS1, FKBP1A, VCP, TTR, SV2C, CX3CL1, RPS27A, VIM,
NR4A1, PPP4C, SLC12A5, OTX2, PSMB4, KCNH5, ANK1, SIRT2, TNFRSF1A, TFAM, FGFR2, SEPTIN5, PTGDS, COPS2, EIF2S1, BCL2L11, CABP1, PLXNB1, SYNJ1, TRPC1, DCTN1, DLD, PRKCI, PTH2, SLC5A7,
DCLK1, RPH3A, KCNK10, EEF2, ARF6, EDN1, HAND2, NAA50, GLRA3, MYO5A, HSPA9, ADRB1, GUK1, HSPA1B, GOT2, DDO, FOLH1, DPYSL5, VAMP1, FKTN, ITPKA, MNX1, ROBO2, SCN1B, TAT,
KCNJ2, PKM, FXR2, KCNJ9, MMD, DLST, NFASC, DEAF1, TRPC3, HIF1A, GDA, NTRK3, SLC2A1, HDAC5, FKBP4, TMEM245, MT3, SERPINA2, RND1, KCNK2, NCOA1, HLA-DOB, HMOX2, LHX9, ATXN3,
BCO1, GNRHR, CALR, MMP2, SORT1, SRF, EPOR, NDRG2, CASP6, MYEF2, TRNAU1AP, ADRA2B, GRPR, TMTC1, NTSR2, G6PD, CD200, PDE2A, ARRB2, PPP2CA, NFE2L2, ELAVL3, REM2, GHRH, KCNJ3,
CDC5L, PPFIA1, CNTFR, PPP5C, CGA, HDAC4, TYRO3, ADRA1B, ACO2, KNG1, EZR, AFDN, PLXNA3, ARHGAP32, RYR3, CD4, CCND1, C1QB, PDE1A, STAU2, GPR6, RORB, DAP, NPB, NPTN,
HPCAL1, DNPEP, CYLD, LAP3, WNT7A, CHRM4, DNMT3A, MCHR1, ALDOC, MTR, CDH7, SLC2A8, FOXO6, NRTN, GOT1, ASTN1, GPR88, LGALS1, NFKBIA, KCNQ5, TRHDE, PPP1CC, TRPC6, PPIF, HTN3,
RND2, RDX, PANX2, NECAB1, UCP2, CIC, GCDH, ATG7, PPP1CB, MDK, MYRF, ASIC2, B3GAT1, PTH2R, SLC12A1, XIAP, CKMT1B, SCX, PRSS21, STAR, PLP1, DDN, HDAC6, PSAP, CDR1,
JUND, WARS1, ATP2B2, PPIA, BAIAP2, CUX2, RAB8B, PLG, PPP3CB, MAPK9, HSP90B1, GRK2, KCNH3, IDH1, ABCC8, CDH4, FASLG, MIR137, HMGB1, IL1RAPL1, PNPO, CLEC3B, EFS, ATP2B1, CNOT1,
ITM2B, IAPP, P2RX4, PFN2, CLSTN2, TPM1, STIP1, CDH19, KIRREL2, EFNB1, CCDC88A, RTN3, PRSS12, NAPEPLD, CLCN3, LIPC, SH3GL2, NTNG2, BLVRA, PPFIA3, NCDN, DYNLT1, NAIP, GLP1R, COA8,
SYT10, YWHAH, KYNU, RIPK1, GIT1, IFITM3, CST3, NETO1, NCSTN, HTR3B, JAKMIP1, GLI3, TUBA1C, MRI1, MDGA1, IMPA2, DLGAP2, FOXN4, IRS1, ATP5F1B, PPP6C, OXR1, KLK4, ATOH7, FEZ1,
STUB1, ATP1A3, TXN, NEO1, LRFN2, FGF17, DOP1B, ALOX5, MSN, CASP2, QPRT, CHRM3, STX3, JAK2, ABHD6, KLF10, RORA, CADPS2, SLC4A8, TIAM2, ADO, LRP5, EGR2, NEUROG1, CDH6,
SLC25A12, TIAM1, ARHGAP18, PRDX6, PDSS1, ACP4, PADI2, CHRNA5, PCDH10, PPP2CB, STX8, STARD6, KYAT1, EPHB1, TTBK1, XRCC6, B4GALNT1, DTNB, MCM2, FARP2, MICAL1, KCNJ8, VDAC1, CAV1, ATCAY,
CSPG5, KCNK4, AGRP, IL1RAP, DGCR8, PGR, EFNB2, WDR4, PPEF1, SHISA9, GABRB3, CNGA2, LATS1, PRLH, PDXK, KIF3A, TUBB, RTN1, CD59, XBP1, UBE2K, ADCY1, UCHL1, KIF1A, RTN4RL1,
NAPA, LARS1, VSX2, NCKIPSD, DICER1, CPNE6, SEPTIN3, DKK1, ABCA1, STMN1, PCDH9, MARK2, CRYGD, RPS6, RHOQ, PPP3R1, OCLN, MAP2K1, PTPRF, HDAC1, CXCR4, RGS10, EGFR, OGDH, SHC3,
LRFN3, SCN10A, HRAS, SLC6A11, GDI1, PLA2G4A, MEF2C, VCX3A, HGFAC, TNFRSF19, DLL1, FGFR3, PHB1, MOBP, HEXA, CRTC1, RAB5B, PKN1, GUCY2D, KIF5C, ZBTB20, HAND1, SLC9A5, RET, BIN1,
PLEK, CCND2, ECE2, IL2, NOG, GHR, ATP6V0C, GLRA1, RANBP3, SEMA4D, ADCYAP1R1, SLC38A1, DLGAP1, NFATC4, TNS1, TLK2, SPTA1, PCDH8, NMB, CD44, PURA, CRHBP, ADRB2, CAMK2D, CCR5,
MAGI2, CLN8, NETO2, NUMB, CACNA1H, KHDRBS3, SMO, UAP1, SCO2, KCNN1, MMUT, NPAS2, CDK16, PRDX1, NRXN3, ICAM1, HIVEP2, KCNA5, FGF8, DSCAML1, MFN1, MCM7, CP, KCNN2, GABARAP,
ARF3, BHLHE22, CLN3, HTR1B, PDE7B, PID1, SDC2, PI4K2A, TGS1, FFAR1, RAB8A, FCN3, NOS2, POU4F2, DRD5, S100A6, ADORA3, GALC, NRG3, VPS35, MRPS7, SYT17, CCL3, STARD13, MCF2,
SOCS3, NTM, SEPTIN7, DVL1, EIF4EBP1, HAP1, PPP1R12A, FURIN, MIR107, EDNRA, GLUD2, FGF22, FCSK, RAPGEF2, ENTPD1, THOP1, KDM5C, LGALS4, GPR39, IL10, NPC1, CRBN, SEMG1, PLAAT5, CXXC5,
LOX, MAPK7, AKR7A2, EPHA3, ACP3, SEPTIN11, ANXA5, PARD6A, CLIP1, ELP1, UBQLN2, PRCC, RAB1B, CLTB, SAR1A, ATG5, AGT, PSMC6, SEPTIN6, H1-1, PRDX3, MANF, SORCS3, ITPR2, CELSR3,
PCDH1, TOR1A, BTBD3, MS4A6A, DHCR7, DPP10, NECAB3, BARHL2, FUT4, VIPR1, ARHGEF12, METTL13, PLXNA4, CSPG4, NPBWR2, EIF4EBP2, IGBP1, PDE7A, SNORA29, PFN1, CSAD, PLA2G6, EPO, SLC29A1, CUX1,
MFN2, PFKM, FGF13, RPS6KA3, FTCD, SYBU, GSN, DNAJB1, CAMK2N2, OR11H1, SEMA3C, CALHM1, SCTR, COX4I1, TAMALIN, EPB41L1, BMP4, GPSM1, WNT5A, F2, CDH9, TUBB2A, IL18, PAK1, CNTNAP1,
TRPM7, SUMO3, CANX, SLC12A7, RGS8, LY6H, STXBP5L, SOX1, EMG1, RAP2B, DGKG, RAC2, ADAM22, TBX1, ATP11A, KCNAB2, IQSEC2, ASPA, MC1R, YWHAG, RPS3, PRODH, VCX, TCHH, PGK1,
SLC6A15, CASR, TTC27, SLIT1, GPR85, ANPEP, PAM, HPS1, TRAPPC4, RHOT1, DOCK7, MGP, VCX2, UNC5A, H4C3, H4C2, H4C1, H4C6, H4C5, H4C4, H4C12, H4C11, H4C9, H4C8, H4C15,
H4C14, GSK3A, STRN, GLI1, ADAM17, POLG, H4C13, NPEPPS, TSNAX, H4C16, SQSTM1, FOSL1, MPO, GABRG2, ATF2, DNM3, PLD1, PLPP6, UBQLN1, DHRS9, BOC, ATXN7, CACNA1G, WNT3, CHN1,
CAV2, NISCH, ELAVL2, NBPF1, MDM2, VCX3B, VDAC2, PCP4, ATF6, PRIMA1, CLDN5, FZD1, DENR, VASP, SUMO2, HBEGF, ASPM, NEGR1, EFHC1, LGI2, LGI3, EPN1, KCNJ6, PTGES, MECOM,
DNAJC5, TACR2, PROS1, CDK4, YWHAE, HNF4A, REN, P2RX1, OGT, CKAP2, A1CF, SOX11, FXYD6, UPF3B, HMGCR, AKAP1, MRTFA, ADGRB1, RAP1GAP, TET1, TENT2, CYP7B1, IDH2, SYVN1, CTSC,
EDNRB, CHM, DNAAF10, ADGRB2, PCSK1, LGTN, BAG1, FGF14, NPAS1, SIRT5, NFIA, EPHA6, CADM1, RYR2, CCR2, ERBB3, DDAH1, CHRNA2, RCOR1, WIPF3, PKLR, PKIA, ANXA7, TRPV4, HP1BP3,
TPI1, CPN1, SIK1, AMBRA1, APAF1, MC3R, DMPK, SIM1, SLC4A4, EPM2A, GPR55, MAP2K4, LAMB2, ADNP2, ROBO1, TPT1, NOTCH2NLA, TYROBP, BACE2, TTC3, DLX6, CXCL10, NOTCH2, HTR1D, HSPB1,
FBXO17, TRIM3, ADGRL2, DUSP6, ERVW-1, TMEM50B, STK38, ARHGEF6, POU3F4, YWHAB, BTNL2, TFAP2A, SYT3, SLITRK1, MMP3, PDE8B, LXN, KCNS3, LRFN1, STRN4, SLC9A6, TXN2, CHD7, KLF7, QPCT,
RPGRIP1, SLC22A3, DYNC1H1, RTN4RL2, LAMP1, ATP5PF, GABRA3, ADAM23, GNRH2, RIPK4, NACC1, KLHL2, PLXNB2, SULT1A4, GRIP2, FXYD1, NFAT5, SULT1A1, OR13H1, CTNNA2, GRIN3B, PCMT1, AKAP7, TIMP1, KISS1R,
KCNIP4, PRKG1, BAG3, ALLC, CACNB1, RRAS, HOMER3, GUSB, GADD45B, DIABLO, GNAI1, MET, ANKK1, LHX8, CTNS, PER3, FOXP1, SUOX, AGAP2, ENTPD2, NHLRC1, TRIM25, FDX1, SPG7, ERC1,
CDKL5, CDKN1A, AP2B1, KIRREL3, MCM8, TUBG1, UBE2S, ADGRA1, SLC24A1, MAP3K5, HDAC3, CYP2D6, HNRNPA2B1, PCDH20, SARS1, NSMF, MEF2D, IFT25, BBC3, SYT7, MAB21L2, PPP1R15A, TNN, ENTPD3, MADD,
AVPR2, SCRT1, RGS6, UBA52, PTF1A, SPAG9, TLR2, GTF2I, NR0B1, PCSK1N, DRAXIN, PDE1C, LMTK1, SNN, GALP, RHOD, FLNA, DAB1, PRRC1
